# RNA methylation

Organism: Mus musculus
Source: Gene Ontology annotations
Aspect: biological process
Evidence codes: IDA direct assay; IMP mutant phenotype; ISO sequence orthology; ISS sequence or structural similarity

Posttranscriptional addition of a methyl group to either a nucleotide or 2'-O ribose in a polyribonucleotide. Usually uses S-adenosylmethionine as a cofactor.

Genes annotated directly (5):
- Bcdin3d (BCDIN3 domain containing): involved in, ISO
- Henmt1 (HEN1 methyltransferase homolog 1 (Arabidopsis)): involved in, IDA PMID:17652135; ISO
- Mettl14 (methyltransferase 14, N6-adenosine-methyltransferase subunit): involved in, IMP PMID:28914256
- Mettl16 (methyltransferase 16, N6-methyladenosine): involved in, IDA PMID:29262316
- Mettl3 (methyltransferase 3, N6-adenosine-methyltransferase complex catalytic subunit): acts upstream of or within, ISO PMID:9409616 | involved in, IMP PMID:28637692; IMP PMID:28809392; IMP PMID:28914256; ISO

Genes annotated directly: involved in, ISS; ISO (4):
Rbm15b, Mepce, Ftsj3, Rbm15

Further genes annotated to more specific terms (60):
Emg1, Mettl15, Bud23, Trmt1l, Trmt10c, Nsun4, Tgs1, Mrm1, Tfb2m, Lcmt2, Nsun6, Mettl5, Trmt1, Ftsj1, Rnmt, Tfb1m, Trmt10b, Tyw2, Trmt61a, Fdxacb1, Nsun2, Wdr6, Mettl8, Trmt6, Trdmt1,
Gtpbp3, Trmt9b, Mettl6, Dimt1, Hsd17b10, Dalrd3, Alkbh8, Nsun5, Fbll1, Mettl2, Trmt112, Ramac, Thumpd2, Mrm3, Trmt13, Trmt5, Mrm2, Spout1, Ramacl, Wdr4, Trmt10a, Zcchc4, Mettl1, Larp7, Thumpd3,
Fbl, Akt1, Tarbp1, Tyw3, Sars1, Trmo, Trmt44, Thada, Nsun3, Nop2

Identifier: GO:0001510
Parent terms: is a RNA modification; is a macromolecule methylation
Child terms with annotated genes: tRNA methylation (39); rRNA methylation (21); 7-methylguanosine cap hypermethylation (1); RNA (guanine-N7)-methylation (8); snRNA methylation (1)
